Organism: Homo sapiens
Source: Harmonizome dataset Pathway Commons Protein-Protein Interactions
Set type: interacting protein
Association: protein-protein associations from low-throughput or high-throughput protein-protein interaction data
Measurement: association by data aggregation

Genes (44):
ACIN1 AKT1 ATR ATRIP BCLAF1 CDKN2A CLK3 CPSF1 CPSF2 CPSF4 DDX5 EED FAAP24 FANCM FIP1L1 HNRNPF HNRNPM HSP90AA1 HSP90AB1 HUWE1 LUC7L MTREX PABPC1 PKP2 PNN
PPHLN1 PSME3 PTPN1 RBBP6 RBM39 RBM7 SETD2 SNIP1 SNRNP70 SNRPN SON THRAP3 TNPO3 TOPBP1 UBL5 WDR33 YWHAG ZCCHC8 ZNF30

Gene set: CLK2
CDC-like kinase 2. This gene encodes a dual specificity protein kinase that phosphorylates serine/threonine and tyrosine-containing substrates. Activity of this protein regulates serine- and arginine-rich (SR) proteins of the spliceosomal complex, thereby influencing alternative transcript splicing. Chromosomal translocations have been characterized between this locus and the PAFAH1B3 (platelet-activating factor acetylhydrolase 1b, catalytic subunit 3 (29kDa)) gene on chromosome 19, resulting in the production of a fusion protein. Note that this gene is distinct from the TELO2 gene (GeneID:9894), which shares the CLK2 alias, but encodes a protein that is involved in telomere length regulation. There is a pseudogene for this gene on chromosome 7. Alternative splicing results in multiple transcript variants. [provided by RefSeq, Jun 2014] (NCBI Entrez Gene Database, 1196)
Link: http://www.ncbi.nlm.nih.gov/gene/1196
